CHRAC
Xenopus tropicalis, Gene Ontology annotations

An ISWI complex that contains an ATPase subunit of the ISWI family (SNF2H in mammals, Isw2 in S. cerevisiae), an ACF1 homolog, and additional small histone fold subunits (generally two of these, but Xenopus has only one and some additional non-conserved subunits). CHRAC plays roles in the regulation of RNA polymerase II transcription and in DNA replication and repair.

Identifier: GO:0008623
Synonyms: chromatin accessibility complex
Parent terms: is a ISWI-type complex
Aspect: cellular component
Evidence codes: IBA biological aspect of ancestor

Genes annotated directly (3):
- pole3 (polymerase (DNA directed), epsilon 3, accessory subunit): part of, IBA
- baz1a (bromodomain adjacent to zinc finger domain 1A): part of, IBA
- chrac1 (chromatin accessibility complex subunit 1): part of, IBA
